PD225986
Homo sapiens, Probes & Drugs

Targets (4):
- CASP3 (caspase 3): biochemical pActivity 5.7
- SENP6 (SUMO specific peptidase 6): biochemical pActivity 5.81
- SENP7 (SUMO specific peptidase 7): biochemical pActivity 5.97
- SENP8 (SUMO peptidase family member, NEDD8 specific): biochemical pActivity 5.66
